regulation of protein stability
Xenopus laevis, Gene Ontology annotations

Any process that affects the structure and integrity of a protein, altering the likelihood of its degradation or aggregation.

Identifier: GO:0031647
Parent terms: is a regulation of biological quality
Child terms with annotated genes: protein destabilization (1); protein stabilization (19)
Aspect: biological process
Evidence codes: IEA electronic annotation; ISS sequence or structural similarity

Genes annotated directly (2):
- ddi2.L (DNA damage inducible 1 homolog 2 L homeolog): acts upstream of or within, ISS; IEA
- pten.L (phosphatase and tensin homolog L homeolog): acts upstream of or within, ISS

Genes annotated directly: acts upstream of or within, IEA (7):
ddi2.S, usp7.L, usp7.S, mul1.L, vps35.S, vps35.L, ctsa.L

Shown not to apply (1):
- tpr.S (translocated promoter region, nuclear basket protein S homeolog): acts upstream of or within, ISS

Further genes annotated to more specific terms (20):
pin1.L, cblb.S, syvn1.S, syvn1.L, dvl2.L, pik3r1.S, bag6.L, glmp.S, znf207.S, cblb.L, naa30.S, elp3.L, bag6.S, tesc.L, cdc37.S, kdm8.L, pin1.S, gapdh.S, wfs1.L, glmp.L
